# ETK-1

Organism: Homo sapiens
Source: Harmonizome dataset COSMIC Cell Line Gene CNV Profiles
Set type: cell line
Association: gene-cell line associations by copy number variation of gene across cell lines
Measurement: copy number variation by microarray

High copy number (23):
COG2, AGT, PGBD5, GALNT2, TTC13, TRIM67, ARV1, FAM89A, MIR1182, CAPN9, LOC149373, FSAF1, SPRTN, GNPAT, EXOC8, C1orf198, EGLN1, SNRPD2P2, TSNAX-DISC1, DISC2, DISC1, LINC00582, TSNAX

Low copy number (6):
GAK, TMPRSS11E, UGT2B28, ZNF737, ZNF826P, FFAR3
